cellular response to interleukin-3
Homo sapiens, Gene Ontology annotations

Any process that results in a change in state or activity of a cell (in terms of movement, secretion, enzyme production, gene expression, etc.) as a result of an interleukin-3 stimulus.

Identifier: GO:0036016
Synonyms: cellular response to IL-3
Parent terms: is a response to interleukin-3; is a cellular response to cytokine stimulus
Aspect: biological process
Evidence codes: IEA electronic annotation; IEP expression pattern; ISS sequence or structural similarity

Genes annotated directly (6):
- CSF2RB (colony stimulating factor 2 receptor subunit beta): involved in, IEA
- GSK3A (glycogen synthase kinase 3 alpha): involved in, ISS; IEA
- GSK3B (glycogen synthase kinase 3 beta): involved in, ISS; IEA
- IL3RA (interleukin 3 receptor subunit alpha): involved in, IEA
- MT2A (metallothionein 2A): involved in, IEP PMID:11168427
- SH2B3 (SH2B adaptor protein 3): involved in, ISS; IEA

Complexes and other annotated entities (1):
- Interleukin-3 receptor-ligand complex: involved in, IEA
